Organism: Homo sapiens
Source: ChEA3 tissue library, muscle
Content: genes co-expressed with the factor in samples of this tissue

Co-expressed genes (300):
HTRA1, GSR, MAP3K5, CD109, ATP2B1, SSTR5, NPTX2, PCDH9, AK5, ANKRD28, ADAM17, TWIST1, RP11-70K10.2, KIF13B, CD63, MUSK, RP11-775A1.2, SARDH, DSEL, ITGA10, COL25A1, PCDHB8, MIOS, SPC24, AC009237.17,
AC009238.7, ADAM9, GUCY2D, RXFP4, MAN2A1, ARHGEF28, ESPNL, LMO3, RPS27P29, SLC35D1, KNL1, CDK15, H2BC4, RP4-718P11.1, MYF5, RP11-564D11.3, ARL6IP1, CENPF, RP11-382F24.1, ASPM, KATNBL1P3, MMP7, IL21R, ACP4, ARHGAP11A,
TMEM86A, DBH, ANXA6, GAS2L3, RAP1GDS1, TGFBI, CENPW, KIF20B, KCTD3, RP11-365D23.2, KBTBD11, DLGAP5, CH17-140K24.5, CPNE7, STK17B, DAAM2, ID1, HMMR, ABHD5, MYCL, ARHGEF18, HHIPL2, KIF14, CIT, FMN1,
SUSD5, H2BC11, SEPTIN14P12, CDKN2C, GIP, ATOH8, PTPRU, RP11-209D20.2, IFITM10, SLC44A1, TMEFF2, TSC22D3, SOAT1, LMNA, RP11-253M7.3, EVC2, RTL10, CTNNB1, P4HA2, OOSP1P2, MME, TMSB10, UHRF1, SMU1, RP11-502M1.1,
RP11-277P12.6, CTD-2116N17.1, CENPE, RP11-753G20.2, MAT2A, MIS18BP1, DNAJB4, SAMD5, RP11-481L19.2, RACGAP1, BIRC2, H2BC17, PCDHB7, LAMA2, SUMF2, RP11-644F5.12, PLCG2, TTK, TMEM183A, RP11-100G15.7, CCNA2, COL5A2, RO60, NDC80, KLRC4,
EVC, ZNF730, HMHB1, GAS1, PTGFR, SMIM3, CD59, CCNB2, DQX1, DUSP10, PGM2L1, GGH, HHAT, KIF20A, KIF15, WDHD1, SCRN1, AGPAT5, ZKSCAN4, ZNF367, EXOC3L1, RP11-361F15.5, VMA21, PDLIM4, PIGK,
LIN54, GALNT7, VIM, NOP56P2, LSP1, SGO2, STXBP5, TBC1D16, IQGAP1, CEP55, MICAL1, H4C11, RP11-381E24.1, DEPDC1, TRIM59, PBK, EBF3, CDK19, PRR25, CCNG2, SRBD1, CHRNA9, ASAP2, PGD, COPS8,
LRRC45, BNIP3P38, CDKN3, UHMK1, TM9SF3, ZNF699, CEP164, EPS8, TOP2A, H2AC15, SKP2, CANX, TRAM1L1, MOB1A, GCNT1, CD82, BLK, PLCB3, CHIT1, MCF2, KBTBD6, EIF4B, ANXA5, AC243687.1, GASK1B,
JAM3, TWF1, KIF11, CBFB, NEK2, XRN2, EXOC1, ZNF311, RP11-248C1.4, RBPJ, CEP250, POR, PLEKHA2, HS2ST1, TIGD2, RP11-745A24.1, FAM3C2P, AC009238.8, BIRC5, AC009237.16, ROS1, RECQL, YAP1P1, BUB1B, MAN1A2,
SHCBP1, CTD-2372A4.1, GOPC, LHFPL2, C1GALT1, SLC4A10, RP11-561C5.7, MYL6BP1, RRM1, CMTR2, MIPEP, RP11-575G13.2, PGF, AL049758.2, ELMOD2, H3C3, TASOR, PTGER2, ETAA1, ANXA2, AC021106.1, KIF2C, ATP6V1A, SLBP, OLFML3,
STC2, ZNF887P, SACM1L, TDP1, LMAN2, NUF2, CEP44, LHB, KIF18A, SOD2P1, CDCA2, S100A6, CGB3, NOG, TMEM100, CPSF3, CDKN2A, TMX1, LMNB1, ZDHHC20, CNTROB, ITPR1, PAFAH1B2, CCDC77, MXD3,
WASHC4, IGHV3-74, ARB2A, DYNC2H1, CD72, NAP1L1, ANKRD10, DNAJC14, RBM3, ACAP2, TDRD9, ALDH3B1, SERINC3, ARMCX1, MYH13, OR10Y1P, SPAG8, PROSER2, CENPI, CCNB1, STAT2, RUNX2, PDGFC, PCDHB16, LRRC46

Transcription factor: TLX2 (T cell leukemia homeobox 2)
